KIN
Homo sapiens, miEAA, miRTarBase mature

microRNAs (10):
hsa-miR-128-3p, hsa-miR-130b-5p, hsa-miR-16-5p, hsa-miR-2116-3p, hsa-miR-216a-3p, hsa-miR-3672, hsa-miR-3681-3p, hsa-miR-4753-3p, hsa-miR-6864-3p, hsa-miR-873-3p
